DNA catabolic process (GO:0006308)
Homo sapiens, miEAA, GO Annotations indirect mature

microRNAs (109):
hsa-miR-548ah-5p, hsa-miR-4286, hsa-miR-100-5p, hsa-miR-1914-3p, hsa-miR-5194, hsa-miR-6848-5p, hsa-miR-196a-3p, hsa-miR-1226-5p, hsa-miR-4691-5p, hsa-miR-612, hsa-miR-7156-3p, hsa-miR-99a-5p, hsa-miR-4651, hsa-miR-608, hsa-miR-3973, hsa-miR-185-5p, hsa-miR-1245a, hsa-miR-3915, hsa-miR-6846-5p, hsa-miR-6764-5p, hsa-miR-6860, hsa-miR-935, hsa-miR-3155b, hsa-miR-6890-3p, hsa-miR-597-5p,
hsa-miR-661, hsa-miR-6738-5p, hsa-miR-6849-3p, hsa-miR-4725-5p, hsa-miR-6812-3p, hsa-miR-27a-5p, hsa-miR-4533, hsa-miR-4278, hsa-miR-6819-3p, hsa-miR-335-5p, hsa-miR-124-3p, hsa-miR-589-5p, hsa-miR-135a-3p, hsa-miR-6834-5p, hsa-miR-4483, hsa-miR-6749-3p, hsa-miR-3681-3p, hsa-miR-3184-5p, hsa-miR-6876-5p, hsa-miR-3155a, hsa-miR-3133, hsa-miR-30a-5p, hsa-miR-3928-3p, hsa-miR-939-3p, hsa-miR-520h,
hsa-miR-6805-5p, hsa-miR-27b-3p, hsa-miR-877-3p, hsa-miR-6792-3p, hsa-miR-361-3p, hsa-miR-155-5p, hsa-miR-6734-5p, hsa-miR-4726-3p, hsa-miR-374a-3p, hsa-miR-1184, hsa-miR-513a-3p, hsa-miR-665, hsa-miR-1255b-2-3p, hsa-miR-484, hsa-miR-4476, hsa-miR-4428, hsa-miR-7977, hsa-miR-128-3p, hsa-miR-6729-3p, hsa-miR-520g-3p, hsa-miR-6789-5p, hsa-miR-2909, hsa-miR-1285-3p, hsa-miR-4678, hsa-miR-27a-3p,
hsa-miR-8062, hsa-miR-8079, hsa-miR-216a-3p, hsa-miR-6824-5p, hsa-miR-6782-5p, hsa-miR-6840-3p, hsa-miR-766-3p, hsa-miR-6801-3p, hsa-miR-508-5p, hsa-miR-1236-3p, hsa-miR-1292-3p, hsa-miR-6720-5p, hsa-miR-4478, hsa-miR-421, hsa-miR-1293, hsa-miR-331-5p, hsa-miR-3609, hsa-miR-1915-3p, hsa-miR-3187-5p, hsa-miR-6512-3p, hsa-miR-6877-3p, hsa-miR-7160-5p, hsa-miR-423-5p, hsa-miR-1-3p, hsa-miR-1197,
hsa-miR-5189-5p, hsa-miR-6884-5p, hsa-miR-3606-3p, hsa-miR-485-5p, hsa-miR-3929, hsa-miR-17-5p, hsa-miR-513c-3p, hsa-miR-615-3p, hsa-miR-6810-3p
